Organism: Homo sapiens
Source: Rat Genome Database disease ontology annotations
Evidence codes: IAGP association of genotype and phenotype

Genes annotated directly (1):
- PRDM6 (PR/SET domain 6): IAGP from ClinVar; IAGP from OMIM; IAGP from ClinVar PMID:25741868

Disease: Patent Ductus Arteriosus 3
Identifier: DOID:9007470
Synonyms: PDA3; PRDM6-related condition
Parent terms: is a patent ductus arteriosus
